# regulation of protein-containing complex assembly

Organism: Macaca mulatta
Source: Gene Ontology annotations
Aspect: biological process
Evidence codes: IEA electronic annotation

Any process that modulates the frequency, rate or extent of protein complex assembly.

Genes annotated directly: involved in, IEA (12):
ANKRA2 APOE CD36 DAB2IP HCFC1 IKBKE INSM1 LATS1 NCLN PINK1 PTPN11 TRAF2

Further genes annotated to more specific terms (281):
A0A1D5Q2E8, ABCA1, ABCA3, ABHD17A, ABHD8, ABITRAM, ABL1, ADCY7, ADD1, ADD2, ADD3, AIDA, AKAP9, AMBRA1, ANKRD27, ANKRD53, ARF6, ARFGEF1, ARHGAP18, ARHGAP28, ARHGAP40, ARL2, ARPC5, ARPC5L, ASB2,
ATM, ATR, AVIL, BAG4, BAIAP2, BAIAP2L1, BAIAP2L2, BAX, BCL2L11, BIK, BRCC3, BRK1, BTK, C7H15orf62, CAMSAP1, CAMSAP2, CAMSAP3, CAPG, CAPZA1, CAPZA2, CAPZA3, CAPZB, CARMIL1, CARMIL2, CASR,
CCL11, CCL21, CCL26, CDC42, CDC42EP1, CDC42EP3, CDC42EP4, CDH17, CDH5, CDK5RAP2, CKAP5, CLEC7A, CLIP1, CLIP3, CLU, COTL1, CPTP, CRACD, CRYAB, CSF2, CSF3, CTTN, CXCL13, CYFIP1, CYFIP2,
CYRIA, CYRIB, DAAM2, DACT1, DBN1, DCTN1, DDX3X, DHX33, DKK1, DNAJC6, DRG1, EIF2AK2, EIF4G1, EP300, EPS8, ESAM, EVL, F7ALC4, F7HJH1, FAM120A, FARP2, FBLIM1, FBXL2, FCHSD1, FCHSD2,
FER, FERMT1, FERMT2, FES, FLII, FNIP2, FSCN1, GAK, GBA2, GIT1, GNL3L, GSK3B, GSN, HAX1, HCK, HCLS1, HDAC6, HIP1, HIP1R, HSF1, HSP90AA1, HSPA8, ICE1, IFT54, IL5,
INPP5J, ISG15, JAM3, JMJD6, KANK1, KANK2, KANK3, KANK4, KCNK13, KCNK6, KIF21A, KIF9, LATS2, LCAT, LGALS3, LMOD1, LMOD2, LMOD3, LOC694289, LOC695267, LOC720054, LRRK2, MAPK8, MAPRE1, MAPRE3,
MARCHF5, MARK4, MAVS, MECP2, MED25, MEFV, MMP1, MMP3, MPP7, MTPN, MYADM, MYD88, NAPA, NAPB, NAT9, NAV3, NCK1, NCK2, NCKAP1, NCKAP1L, NEK7, NLRC3, NME7, NOP53, NRG1,
NUMA1, OGT, PAK1, PAK3, PARK7, PEX5, PFN1, PFN2, PFN3, PIEZO1, PLEKHG2, PRKCD, PRKCE, PRKCZ, PRKD1, PRRT2, PRUNE1, PSMC6, PSRC1, PTGER4, PTK2B, PTPN22, PYCARD, PYDC2, RACK1,
RAF1, RAP1B, RASA1, RIOK3, RNF4, RPS3, SCIN, SELP, SENP6, SH3GLB1, SKA1, SKAP1, SLAIN1, SLAIN2, SLF1, SLF2, SLIT2, SNCA, SNX9, SORL1, SOST, SOX9, SPIDR, SRC, SSH1,
SSH2, SSH3, STMN2, STX1A, STX1B, STXBP6, SUB1, SVIP, SYK, SYNGR3, SYP, TAL1, TBCD, TERF1, TFIP11, TFRC, TGFB1, THRA, TIRAP, TLR4, TLR6, TLR9, TMC8, TMOD1, TMOD2,
TMOD3, TMOD4, TNF, TOGARAM1, TP53, TPPP, TPPP2, TPPP3, TRABD2B, TRAPPC12, TREM2, TRIM11, TRIM65, TTBK1, TUBB4A, TWF1, TWF2, UBE2D4, UBLCP1, ULK1, USP50, VASP, VCP, VEGFA, VIL1,
VILL, ZDHHC1, ZDHHC12, ZDHHC5, ZNF827, ZNFX1

Identifier: GO:0043254
Parent terms: is a regulation of cellular component biogenesis; is a regulation of cellular component organization
Regulates: regulates protein-containing complex assembly
Child terms with annotated genes: regulation of synaptic vesicle priming (6); negative regulation of protein-containing complex assembly (96); positive regulation of protein-containing complex assembly (145); regulation of protein polymerization (141); regulation of protein oligomerization (7); regulation of integrin activation (13); regulation of SNARE complex assembly (5); regulation of RNA polymerase II transcription preinitiation complex assembly (5); regulation of podosome assembly (6); regulation of high-density lipoprotein particle assembly (2); regulation of kinetochore assembly (3); regulation of proteasome assembly (1); regulation of AIM2 inflammasome complex assembly (1); regulation of NLRP3 inflammasome complex assembly (39); regulation of death-inducing signaling complex assembly (1); regulation of VCP-NPL4-UFD1 AAA ATPase complex assembly (1); regulation of Wnt-Frizzled-LRP5/6 complex assembly (1); regulation of shelterin complex assembly (2); regulation of beta-catenin-TCF complex assembly (2); regulation of telomerase catalytic core complex assembly (2); regulation of clathrin coat assembly (3); regulation of eukaryotic translation initiation factor 4F complex assembly (1); regulation of mediator complex assembly (1)
